increased lung carcinoma incidence
Mus musculus (genes given as human orthologs), Harmonizome dataset MPO Gene-Phenotype Associations

Link: http://www.informatics.jax.org/searches/Phat.cgi?id=MP:0008714
Set type: phenotype
Association: gene-phenotype associations from phenotyping studies of knockout mice
Measurement: association by various assays depending on phenotype

Genes (63):
ATAD5 AURKA BECN1 BIN3 BRAF BTG3 BUB1B CBX7 CDKN1A CDKN1B CDKN2A CDKN2C DKC1 DNA2 DNAI7 DOK1 DOK2 DOK3 E2F1 EAF2 F3 GPRC5A GPX7 HCK HIC1
IFNG IL12RB2 KRAS LMO7 LZTS1 MAD1L1 MAD2L1 MCM4 MEN1 MLH1 NBN NF1 NF2 NUDT1 OGG1 PLK1 PLK3 POLD1 PPP2R1A PRDM2 PRDX1 PRF1 RASSF5 RGPD1 RINT1
ROBO1 S100A4 SCRIB SMG1 SRPX TGFBI TNK1 TP53 TP73 TPX2 TRIM62 XPA XPC
